Gene set: Alloxan Diabetes
Species: Homo sapiens
Database: Harmonizome dataset DisGeNET Gene-Disease Associations
Link: https://www.disgenet.org/browser/0/1/0/C0002152
Set type: disease
Association: gene-disease associations curated from genetic association studies
Measurement: genetic association by data aggregation from genome-wide association and other genetic association studies

Genes (112):
- HMOX1 (heme oxygenase 1)
- ATF3 (activating transcription factor 3)
- CHRM2 (cholinergic receptor muscarinic 2)
- AGT (angiotensinogen)
- GPAM (glycerol-3-phosphate acyltransferase, mitochondrial)
- STS (steroid sulfatase)
- SOD2 (superoxide dismutase 2)
- PDX1 (pancreatic and duodenal homeobox 1)
- CYP4A11 (cytochrome P450 family 4 subfamily A member 11)
- SLC9A1 (solute carrier family 9 member A1)
- SIRT1 (sirtuin 1)
- BDKRB1 (bradykinin receptor B1)
- PFKM (phosphofructokinase, muscle)
- S1PR2 (sphingosine-1-phosphate receptor 2)
- PPARGC1A (PPARG coactivator 1 alpha)
- GCK (glucokinase)
- NCF1 (neutrophil cytosolic factor 1)
- ID1 (inhibitor of DNA binding 1)
- IFNG (interferon gamma)
- PRKCA (protein kinase C alpha)
- IL6 (interleukin 6)
- SOD1 (superoxide dismutase 1)
- PC (pyruvate carboxylase)
- CYP1A1 (cytochrome P450 family 1 subfamily A member 1)
- IGF1 (insulin like growth factor 1)
- PKLR (pyruvate kinase L/R)
- CX3CL1 (C-X3-C motif chemokine ligand 1)
- TP53 (tumor protein p53)
- PDK4 (pyruvate dehydrogenase kinase 4)
- FOXO3 (forkhead box O3)
- ADRB3 (adrenoceptor beta 3)
- TNF (tumor necrosis factor)
- GPD2 (glycerol-3-phosphate dehydrogenase 2)
- IRS1 (insulin receptor substrate 1)
- UCP2 (uncoupling protein 2)
- GPX1 (glutathione peroxidase 1)
- ACOX1 (acyl-CoA oxidase 1)
- CYBA (cytochrome b-245 alpha chain)
- ATP2A2 (ATPase sarcoplasmic/endoplasmic reticulum Ca2+ transporting 2)
- PRKCD (protein kinase C delta)
- CAV3 (caveolin 3)
- SLC2A2 (solute carrier family 2 member 2)
- S100A6 (S100 calcium binding protein A6)
- INSR (insulin receptor)
- ESRRA (estrogen related receptor alpha)
- CYP2B6 (cytochrome P450 family 2 subfamily B member 6)
- GSR (glutathione-disulfide reductase)
- CYP3A5 (cytochrome P450 family 3 subfamily A member 5)
- ATP2A3 (ATPase sarcoplasmic/endoplasmic reticulum Ca2+ transporting 3)
- RELA (RELA proto-oncogene, NF-kB subunit)
- IL1B (interleukin 1 beta)
- TIMP2 (TIMP metallopeptidase inhibitor 2)
- VEGFA (vascular endothelial growth factor A)
- MAP3K5 (mitogen-activated protein kinase kinase kinase 5)
- TIMP1 (TIMP metallopeptidase inhibitor 1)
- PCSK2 (proprotein convertase subtilisin/kexin type 2)
- MMP9 (matrix metallopeptidase 9)
- NOS3 (nitric oxide synthase 3)
- BCL2L1 (BCL2 like 1)
- LEP (leptin)
- FAS (Fas cell surface death receptor)
- SNAP25 (synaptosome associated protein 25)
- ACE (angiotensin I converting enzyme)
- FGF21 (fibroblast growth factor 21)
- NOS2 (nitric oxide synthase 2)
- CD68 (CD68 molecule)
- YWHAH (tyrosine 3-monooxygenase/tryptophan 5-monooxygenase activation protein eta)
- PPARG (peroxisome proliferator activated receptor gamma)
- S1PR4 (sphingosine-1-phosphate receptor 4)
- MMP2 (matrix metallopeptidase 2)
- MT-ND1 (mitochondrially encoded NADH dehydrogenase 1)
- IAPP (islet amyloid polypeptide)
- MPO (myeloperoxidase)
- AIFM1 (apoptosis inducing factor mitochondria associated 1)
- NQO1 (NAD(P)H quinone dehydrogenase 1)
- IRS2 (insulin receptor substrate 2)
- ICAM1 (intercellular adhesion molecule 1)
- BCL2 (BCL2 apoptosis regulator)
- PTGS2 (prostaglandin-endoperoxide synthase 2)
- CAT (catalase)
- PRKCE (protein kinase C epsilon)
- HSD11B1 (hydroxysteroid 11-beta dehydrogenase 1)
- PAX6 (paired box 6)
- TGFB1 (transforming growth factor beta 1)
- SERPINE1 (serpin family E member 1)
- HK1 (hexokinase 1)
- MT-CO2 (mitochondrially encoded cytochrome c oxidase II)
- ACOT1 (acyl-CoA thioesterase 1)
- BAX (BCL2 associated X, apoptosis regulator)
- CCL20 (C-C motif chemokine ligand 20)
- SREBF1 (sterol regulatory element binding transcription factor 1)
- ADRA1A (adrenoceptor alpha 1A)
- TNFRSF1A (TNF receptor superfamily member 1A)
- ACSL1 (acyl-CoA synthetase long chain family member 1)
- CYBB (cytochrome b-245 beta chain)
- SLC2A4 (solute carrier family 2 member 4)
- SLC9A3 (solute carrier family 9 member A3)
- CPT1A (carnitine palmitoyltransferase 1A)
- PPARA (peroxisome proliferator activated receptor alpha)
- LEPR (leptin receptor)
- CAV1 (caveolin 1)
- AOC3 (amine oxidase copper containing 3)
- NKX6-1 (NK6 homeobox 1)
- MFGE8 (milk fat globule EGF and factor V/VIII domain containing)
- NEUROD1 (neuronal differentiation 1)
- CASP3 (caspase 3)
- KCNJ11 (potassium inwardly rectifying channel subfamily J member 11)
- PCK1 (phosphoenolpyruvate carboxykinase 1)
- CPT1B (carnitine palmitoyltransferase 1B)
- S1PR5 (sphingosine-1-phosphate receptor 5)
- EDN1 (endothelin 1)
- REN (renin)
